Organism: Homo sapiens
Source: Enrichr library BioPlex 2017
Set type: proteins that physically interact with the named protein or belong to its complex
Resource: http://bioplex.hms.harvard.edu/

Genes (40):
ASH2L, ATN1, BOD1, BOD1L1, CXXC1, DR1, E2F6, FAM199X, HCFC2, HDAC1, HDAC2, KANSL1, KAT14, KAT2A, KAT2B, KDM6A, KMT2A, KMT2D, L3MBTL2, MBIP, MGA, MLL4, NCOA6, PAXIP1, PCGF6,
PDPK1, PPP1R3F, RBBP5, RERE, RNF2, RYBP, SESN2, SETD1A, SETD1B, SGF29, TADA2A, TADA3, YEATS2, ZXDC, ZZZ3

Gene set: WDR5
